Organism: Homo sapiens
Source: CellMarker 2.0
Tissue: Bile duct
Condition: Cholangiocarcinoma

Marker genes (12):
- CD40LG (CD40 ligand): experiment (PMID 33841428)
- IL13R: experiment (PMID 33841428)
- GZMA (granzyme A): experiment (PMID 33841428)
- CD3D (CD3 delta subunit of T-cell receptor complex): experiment (PMID 33841428)
- IL9R (interleukin 9 receptor): experiment (PMID 33841428)
- GZMK (granzyme K): experiment (PMID 33841428)
- CD8B (CD8 subunit beta): experiment (PMID 33841428)
- CD69 (CD69 molecule): experiment (PMID 33841428)
- GZMH (granzyme H): experiment (PMID 33841428)
- CD8A (CD8 subunit alpha): experiment (PMID 33841428)
- IFNG (interferon gamma): experiment (PMID 33841428)
- PRF7: experiment (PMID 33841428)

Cell type: Naive IL7R+ T cell, Bile duct, Cholangiocarcinoma
Papers: PNOC Expressed by B Cells in Cholangiocarcinoma Was Survival Related and LAIR2 Could Be a T Cell Exhaustion Biomarker in Tumor Microenvironment: Characterization of Immune Microenvironment Combining Single-Cell and Bulk Sequencing Technology. Frontiers in immunology 2021 (PMID 33841428)
